Organism: Homo sapiens
Source: DSigDB
Evidence: Therapeutic Target Database

Inhibitor (4):
AR, NR3C1, NR3C2, PGR

Compound: CHEMBL259820
